PMC6996832-pone.0228590.s007.xlsx-Double KD Down-Regulated TFs-Unnamed 1
Homo sapiens, Enrichr library Rummagene signatures

Study: PMC6996832
Set type: gene sets mined from supplementary tables of open-access papers
Resource: https://rummagene.com/

Labelled down (109):
ARNT2 ASCL2 ATOH8 BCL6B BMAL2 CBX2 CENPA CENPS CENPS-CORT CSRNP2 CUX1 DBP DMBX1 DZIP1 E2F1 E2F2 E2F3 E2F6 E2F8 ESRRA FOXK1 GTF2IRD1 HES2 HES6 HES7
HINFP HMBOX1 HOXA7 HOXC4 HOXC6 HSF4 JDP2 JRK KLF11 KLF12 KLF13 KLF9 L3MBTL1 MEIS3 MEIS3P1 MEIS3P2 MGA MLXIPL MSX2 MXD3 MYBL1 MYBL2 MYNN NFATC4 NFIB
NPAS1 PAX5 PHF19 POU6F1 PPARA PRDM6 PRRX2 RARG REL SALL2 SGSM2 SMAD3 SMYD3 SREBF2 STAT5A TEAD1 TEF TFAP4 TFDP2 TGIF2 THRA YBX2 ZBED6 ZBTB10 ZBTB12
ZBTB16 ZBTB34 ZBTB37 ZBTB41 ZBTB8B ZFHX4 ZFP28 ZFTA ZGLP1 ZGPAT ZIK1 ZKSCAN3 ZKSCAN4 ZNF136 ZNF212 ZNF250 ZNF276 ZNF286A ZNF286B ZNF397 ZNF445 ZNF483 ZNF486 ZNF496 ZNF506
ZNF507 ZNF524 ZNF648 ZNF679 ZNF696 ZNF722 ZNF735 ZNF8 ZNF880
